Organism: Mus musculus
Source: Gene Ontology annotations
Aspect: biological process
Evidence codes: IBA biological aspect of ancestor; IDA direct assay; IEA electronic annotation; IGI genetic interaction; IMP mutant phenotype; ISO sequence orthology; ISS sequence or structural similarity; NAS non-traceable author statement; TAS traceable author statement

Genes annotated directly (51):
- Itgax (integrin alpha X): involved in, NAS PMID:19693543; IBA
- Chuk (conserved helix-loop-helix ubiquitous kinase): involved in, IDA PMID:36812915; IEA
- Fermt3 (fermitin family member 3): involved in, IEA; ISS; ISO
- Diaph3 (diaphanous related formin 3): acts upstream of or within, IMP PMID:32576838
- Pxn (paxillin): acts upstream of or within, IMP PMID:11784865; TAS PMID:11825902
- Ccn2 (cellular communication network factor 2): acts upstream of or within, IDA PMID:10082563; IDA PMID:10446209
- Itgb4 (integrin beta 4): involved in, IEA; IBA
- Zyx (zyxin): involved in, IMP PMID:24036928; IBA; IEA; ISO
- Fgr (FGR proto-oncogene, Src family tyrosine kinase): involved in, IMP PMID:11672534; IBA; IEA; ISO
- Fyb1 (FYN binding protein 1): involved in, IEA; IBA
- Nrp1 (neuropilin 1): involved in, IMP (part of neuropilin signaling pathway; occurs in retina; causally upstream of angiogenesis) PMID:24863063; IEA; ISO
- Fermt2 (fermitin family member 2): involved in, IEA; ISS; ISO
- Mapk8 (mitogen-activated protein kinase 8): involved in, IDA PMID:36812915
- Arhgap35 (Rho GTPase activating protein 35): acts upstream of or within, TAS PMID:11044403
- Itgav (integrin alpha V): involved in, NAS PMID:19693543; IMP (occurs in osteoblast) PMID:20675382; IBA; IEA; 1 more
- Tyrobp (TYRO protein tyrosine kinase binding protein): involved in, IMP PMID:17086186
- Tec (tec protein tyrosine kinase): involved in, ISO
- Itgae (integrin alpha E, epithelial-associated): involved in, NAS PMID:25023170; IBA
- Rhoa (ras homolog family member A): acts upstream of or within, TAS PMID:7888179
- Plpp3 (phospholipid phosphatase 3): acts upstream of, ISS; ISO
- Thy1 (thymus cell antigen 1, theta): involved in, IMP PMID:18346467; IBA; IEA; ISO
- Pram1 (PML-RAR alpha-regulated adaptor molecule 1): acts upstream of or within, IMP PMID:15572693 | involved in, IEA; IBA
- Fut8 (fucosyltransferase 8): acts upstream of or within, IMP (occurs in early embryonic cell (metazoa)) PMID:17043354; IMP (occurs in fibroblast) PMID:17043354
- Bcar1 (breast cancer anti-estrogen resistance 1): involved in, ISS; ISO
- Fyb2 (FYN binding protein 2): involved in, IEA; IBA
- Itgb5 (integrin beta 5): involved in, NAS PMID:19693543; IMP (occurs in mammary gland epithelial cell) PMID:24036928; IBA; IEA; 1 more
- Mpig6b (megakaryocyte and platelet inhibitory receptor G6b): acts upstream of or within, IMP (occurs in megakaryocyte) PMID:23112346 | involved in, IBA
- Cul3 (cullin 3): involved in, IMP PMID:22358839
- Ikbkb (inhibitor of kappaB kinase beta): involved in, IDA PMID:36812915; IEA
- Nme2 (NME/NM23 nucleoside diphosphate kinase 2): involved in, ISS
- Fermt1 (fermitin family member 1): involved in, IEA
- Itga5 (integrin alpha 5 (fibronectin receptor alpha)): involved in, IBA; ISO; IEA
- Ilk (integrin linked kinase): acts upstream of or within, ISO PMID:9366252 | involved in, IMP (occurs in osteoblast) PMID:20675382; IBA; ISO; IEA
- Gab2 (growth factor receptor bound protein 2-associated protein 2): acts upstream of or within, IDA PMID:11895767
- Ptpn11 (protein tyrosine phosphatase, non-receptor type 11): acts upstream of or within, IMP (occurs in megakaryocyte) PMID:23509158
- Tspan32 (tetraspanin 32): acts upstream of or within, IMP PMID:16720835
- Ptpra (protein tyrosine phosphatase receptor type A): involved in, IMP PMID:22801373
- Syk (spleen tyrosine kinase): involved in, IMP PMID:11940607; IMP PMID:17086186
- Madcam1 (mucosal vascular addressin cell adhesion molecule 1): involved in, IEA; IBA; ISO
- Vav1 (vav guanine nucleotide exchange factor 1): acts upstream of or within, IGI with Vav3 PMID:15249579
- Itga4 (integrin alpha 4): involved in, NAS PMID:30819933; IBA
- Tln1 (talin 1): involved in, IMP PMID:20150896
- Itgb2 (integrin beta 2): acts upstream of or within, IDA PMID:15249579 | involved in, NAS PMID:19693543; IBA; IEA; ISO
- Fcer1g (Fc receptor, IgE, high affinity I, gamma polypeptide): involved in, IMP PMID:17086186
- Itga2b (integrin alpha 2b): involved in, NAS PMID:19693543; IBA
- Vav3 (vav guanine nucleotide exchange factor 3): acts upstream of or within, IGI with Vav1 PMID:15249579
- Itgb3 (integrin beta 3): involved in, NAS PMID:19693543; IMP (occurs in osteoblast) PMID:20675382; IBA; IEA; 1 more
- Sema7a (sema domain, immunoglobulin domain (Ig), and GPI membrane anchor, (semaphorin) 7A): involved in, IDA PMID:17377534; ISS; IBA; IEA; 1 more
- Itgb1 (integrin beta 1 (fibronectin receptor beta)): involved in, NAS PMID:19693543; NAS PMID:30819933; IBA; IEA; 1 more
- Itgb7 (integrin beta 7): involved in, NAS PMID:25023170; IBA; IEA; ISO
- Ptk2 (PTK2 protein tyrosine kinase 2): acts upstream of or within, TAS PMID:11784865 | involved in, ISS; ISO

Genes annotated directly: involved in, IBA; ISO (4):
- Adam15 (ADAM metallopeptidase domain 15)
- Itga11 (integrin alpha 11)
- Itga7 (integrin alpha 7)
- Itgb2l (integrin beta 2-like)

Genes annotated directly: involved in, IBA (10):
- Itgbl1 (integrin, beta-like 1)
- Itgb6 (integrin beta 6)
- Itga8 (integrin alpha 8)
- Itgal (integrin alpha L)
- Itgad (integrin, alpha D)
- Itga6 (integrin alpha 6)
- Itga9 (integrin alpha 9)
- Itga3 (integrin alpha 3)
- Itga1 (integrin alpha 1)
- Itgam (integrin alpha M)

Genes annotated directly: involved in, ISS; IEA; ISO (5):
- Ptn (pleiotrophin)
- Itgb1bp1 (integrin beta 1 binding protein 1)
- Isg15 (ISG15 ubiquitin-like modifier)
- Lat (linker for activation of T cells)
- Ptk2b (PTK2 protein tyrosine kinase 2 beta)

Genes annotated directly: involved in, IEA; ISO (12):
- Cdh17 (cadherin 17)
- Lama5 (laminin, alpha 5)
- Fn1 (fibronectin 1)
- Src (src proto-oncogene, non-receptor tyrosine kinase)
- Apoa1 (apolipoprotein A-I)
- Plek (pleckstrin)
- Col3a1 (collagen, type III, alpha 1)
- Cdc42 (cell division cycle 42)
- Cd40lg (CD40 ligand)
- Vtn (vitronectin)
- Rcc2 (regulator of chromosome condensation 2)
- Ccn1 (cellular communication network factor 1)

Genes annotated directly: involved in, IBA; IEA; ISO (4):
Abl1, Itga10, Itgb8, Itga2

Complexes and other annotated entities (7):
- Integrin alphaE-beta7 complex: involved in, NAS PMID:25023170
- Integrin alpha10-beta1 complex: involved in, NAS PMID:19693543
- Integrin alphaIIb-beta3 complex: involved in, NAS PMID:19693543
- Integrin alpha9-beta1 complex: involved in, NAS PMID:19693543
- Integrin alphav-beta5 complex: involved in, NAS PMID:19693543
- Integrin alphaX-beta2 complex: involved in, NAS PMID:19693543
- integrin alpha4-beta1 complex: involved in, NAS PMID:30819933

GO term: integrin-mediated signaling pathway
The series of molecular signals initiated by an extracellular ligand binding to an integrin on the surface of a target cell, and ending with the regulation of a downstream cellular process, e.g. transcription.
Identifier: GO:0007229
Synonyms: integrin-mediated signalling pathway
Parent terms: is a cell surface receptor signaling pathway
